# TG(15:0/20:4(8Z,11Z,14Z,17Z)/24:1(15Z))

Organism: Homo sapiens
Source: Harmonizome dataset HMDB Metabolites of Enzymes
Set type: metabolite
Association: protein-metabolite associations by manual literature curation
Measurement: association by literature curation

Genes (34):
DGAT2, PNPLA3, LIPC, PNPLA4, LIPE, APOA5, APOE, PNLIPRP1, LIPA, MOGAT1, PNLIPRP2, DGAT1, CETP, LIPF, PNLIP, CPT2, CES1, APOB, CD36, APOC3, PLB1, SLC27A1, MOGAT3, LIPG, MOGAT2,
MTTP, MGLL, APOA1, APOA4, CPT1A, CPT1B, CEL, LPL, P4HB

Link: http://www.hmdb.ca/metabolites/HMDB43698
